GO term: immune system process
Species: Danio rerio
Database: Gene Ontology annotations
Description: Any process involved in the development or functioning of the immune system, an organismal system for calibrated responses to potential internal or invasive threats.
Identifier: GO:0002376
Parent terms: is a biological_process
Child terms with annotated genes: leukocyte homeostasis (8); somatic diversification of immune receptors (12); immune effector process (55); activation of immune response (68); myeloid cell homeostasis (89); production of molecular mediator of immune response (11); tolerance induction (1); immune system development (30); immune response (350); antigen processing and presentation (21); T cell selection (1); leukocyte activation (73); leukocyte migration (35)
Aspect: biological process
Further genes annotated only to more specific terms: 554
Evidence codes: IBA biological aspect of ancestor; IEA electronic annotation

Genes annotated directly: involved in, IBA (7):
irf2b, irf3, irf4a, irf5, irf6, irf7, irf9

Genes annotated directly: involved in, IEA (4):
ikzf1, il16, lcp2a, ccl25b
